Set: CORL47
Species: Homo sapiens
Database: Harmonizome dataset CCLE Cell Line Gene Expression Profiles
Description: disease: carcinoma, lung small cell (Cell Line Ontology, CLO_0002592)
Set type: cell line
Association: gene-cell line associations by differential expression of gene across cell lines
Measurement: gene expression by microarray

High expression (601):
FOXI1, KCNMB2, SPATA25, CAMK2N2, SERP2, SUN1, MOAP1, GNAO1-AS1, SEPTIN3, TUBA1B, ATP4B, TAFA1, RNPS1, DIRAS1, CAP1, H1-5, C22orf39, LINC02210, TBCCD1, KHDRBS2, RBFOX1, LHX8, H1-10, UBR7, PPT1,
SCGN, PARP6, ATP6V1G2, RTL6, GNG4, HMGB3P1, EIF4E, NR2F1, NYAP1, SRSF9, INPPL1, ADGRL1, RPS6KA6, PDXP, RALGPS1, SACK1F, NOL4, CCDC88B, ZIC2, DCUN1D2, RNF187, FAM117B, TXNL4A, SH3GL2, TBC1D21,
PAX1, SDHAF4, CENPH, RAB3A, CRB1, NSG2, DACH2, RTN1, PPDPFL, CALM1, DHPS, LOC100506790, PLEKHG4B, SPAG16, GNA11, CDK5R2, DUSP8, SMAD4, ABLIM2, TSSK4, HNRNPA0, CDKAL1, ARL6IP6, PGAM2, NOTCH4,
FAM238C, IMMP1L, ADO, DNAJC6, TMEM201, RALYL, PRELID3A, EXOC3-AS1, MCF2L2, LOC100507353, HCN4, KISS1R, JAKMIP1, AP3M2, ARB2A, HSD11B1L, PIN1P1, C2orf81, MYT1, KCNH3, ST8SIA5, VASH1, DBR1, KIR2DL3, NPPA,
RUNDC3B, CYP19A1, PLN, LCMT2, LINC00526, FLJ31356, RNF138, ARF2P, KLHL2, CACNA1A, KCNA4, NRSN1, NELL1, SP8, COMMD10, DLX6, DLX5, DUSP26, POU4F2, PIAS2, GCK, ARL6, SBK1, SDHAF3, PWWP2A,
KSR2, SDK2, CCDC38, PAGE1, TAFA4, UNC5A, RNF182, PIGX, MKRN7P, CAMK2B, RDM1, TTTY15, AMBN, FANCL, NRXN2, SLC12A1, EYA1, WDR54, ELAVL1, CCKBR, NKX2-2, R3HDM2, SALL2, C2orf15, RAB3C,
SLC5A10, TMEM270, ELP4, FAM222A, LOC100506851, GRIN3A, GNAZ, WNT8A, CHD5, PER3, NUDT14, GRIA2, CELF5, DLX2, GSK3B, NRXN1, MRFAP1L1, TCEAL2, MCHR2, OR10H1, C9orf72, HCN3, ATP6V1G3, METTL4, SNCB,
LOC91450, LOC100507217, TMEM196, KLHL32, TUBA1A, FAM110B, TAC4, DENND11, HIRIP3, SCN1A, NECAB2, FTO, ZNF620, MAML3, EMC9, KIAA0087, MAGEA11, FBXO45, MESP1, KCNA1, KHDC1, BHLHE22, SHISA8, FBXL16, RIBC2,
FGF21, GNAO1, SFRP5, TBC1D24, LOC93622, LOC284648, DLX1, PCSK1N, TAGLN3, LRP2BP, SIX6, LOC646903, NAT16, FER1L5, C6orf118, DPP10, LY6H, FBLL1, RAPGEF4, CABP7, LINC02078, FAM47A, RAB9B, ENC1, PHF2,
ZNF821, SHPK, LKAAEAR1, LNP1, DIRAS2, ERICH3, STAC2, ATCAY, KCNC2, C7orf33, SPMIP6, TMEM80, TMOD2, MAP6, IFI27L1, H2AZ1, ACTL6A, C4orf46, WDR76, NICOL1, TSHZ1, SLC35D4, FAM161A, CACNB3, LOC150051,
ZWINT, ARC, FLJ22184, NEGR1, KCND2, PTP4A3, LINGO2, MIR7-3HG, CACNA1F, GLB1L3, SDR39U1, MGC2889, SETBP1, KCNT2, RASGEF1B, FUT1, VWA5B2, WIPF3, NALF1, BEX1, CYP46A1, ZIC5, BAG5, C11orf58, MMAB,
ERICH5, PPP3CA-DT, SEC22A, PRDM13, FLACC1, ARX, KCNC1, PPP1R3E, FOLR2, MAGEF1, SELE, ADGRL3, DYNC1I1, HINT2, MS4A8, GCH1, UNC13B, SHC2, SCNN1A, LOC100506679, ABHD10, DNM1, SPIN4, FBLN7, CCP110,
LINC00314, FAM221A, IGSF22, MTURN, PKIA, MCF2L-AS1, OR51E2, GADD45G, KCTD16, UBA2, CEP112, SLC66A2, TXLNB, MATCAP1, ADCY5, BOD1, CDK5R1, RPN1, WDR7, EEFSEC, TCF12, SV2B, PAK5, NPTXR, SLC41A3,
PRR32, CPLX1, ST8SIA3, PIPOX, KCNA5, RNF157, MZT2A, CNBP, NKAIN2, OR51E1, HMGB2, F13B, RCOR1, RNASEH2A, MAD2L2, LOC100506999, CDH22, LINC02907, LOC100506107, PAGR1, RTBDN, GABPB1-IT1, SNORD8, ASF1B, CFAP52,
AMER2, SRCIN1, SNAP91, ENOPH1, BEX2, TCF19, MIF, TUBGCP3, PPP3CA, HDAC9, ENPP7, STMN1, FXYD6, TMEM74, MORN3, MXD3, PROX1-AS1, LOC283914, NPAS4, SPATA31F2P, SIN3A, CELF4, LOC145837, EFR3B, MNS1,
GABARAPL2, ONECUT3, LOC400099, SERPINA2, PHF13, LOC286114, ZNF776, ZIC3, DICER1-AS1, ZNF516, MEP1B, NTAQ1, IQCF6, KLHL8, LOC388780, TMEM14A, VWA3A, UNC79, BEX5, ICA1, APBB2, LINC01023, RAB33B, OVOL2, FAM227B,
WFDC9, DACH1, GRIA4, KCNA6, CCNK, LRP3, SGSM1, HCRTR1, DGKB, PCSK1, TUBB2B, ELAPOR1, FOXG1, LOC100507419, SMDT1, BEST4, XTBD1, PACS2, SLC17A8, LOC100289361, SYP, PFN2, DNAAF2, BRD3, SERTM1,
RAB28, SPATA33, RAB36, GHRL, MYCL, LRRC8B, UST, C17orf100, DRC7, TSPYL5, STXBP1, MZT1, SOX1, ADGRB3, MANEAL, PCDH8, TMEM255A, MED4, KIF1A, LHFPL3, EPHA7, PDE1A, GPT2, TRIM9, DEFB125,
PON1, BRD3OS, CACNG2, NDUFB1, RNF168, KIF5C, LILRB5, PCP4L1, ST18, YWHAG, DPP6, TTC9B, TMEM31, HPSE, TPPP2, LRRC10B, HTR3A, LOC221122, CNTN5, ST6GAL2, RPRD1A, RAMP2, ZNF784, ZNF483, ELAVL2,
PLCZ1, TMTC4, ACTL6B, STXBP5L, MIAT, ASCL1, SDK1, CRISP2, STMP1, TTBK1, LINC01551, PPFIA2, DOLPP1, CSN1S2AP, SCG5, WDR24, IFT57, ZNF48, SCN3A, CFAP91, PDK1, SLC35D3, LOC283070, LOC401324, UNC13A,
GIT1, PRDM12, GAD2, KCNIP4, MYL1, DDX25, IER3IP1, SLC16A11, MYEF2, HADH, PODXL2, NAT14, MAPT, UNC80, TMEFF2, GUSBP1, ZNF713, ISL1, SOX12, SDR9C7, TMEM176A, PRSS1, DAND5, CXXC4, PAQR3,
FGF14, LOC100133461, TXLNGY, DISP2, H3-3B, DAPL1, CFDP1, TLCD3B, CUTA, DCLK1, TIGD3, CDCA4, TPPP, EIF1, GRIA1, PPIA, IGLV3-1, SSTR5, TIAM1, PDIK1L, ACP4, LILRA4, CNTNAP2, MAGEA8, PTCH2,
LHX9, USP13, ZKSCAN7, FGF12, KCNH5, PCNP, CMIP, POLR2I, USP37, RIC8B, SGTB, CRMP1, INAFM1, CNTNAP5, ANKRD65, CSTPP1, FOXA2, CR1L, C1orf21, TPGS2, KIAA1328, MCEMP1, SYCE1L, JPH3, RNF183,
CADPS2, ERO1B, CNOT6, LAMTOR3, TRMT9B, INSM1, NRTN, TRPM8, ZBTB21, EPC2, PARD6A, LAIR2, ACYP1, VSX1, NDUFA5, GPM6A, TRAV8-1, GRP, LPIN2, DLL4, CDKN2C, LOC284788, MAP6D1, CCSER1, SNRNP27,
CFAP276

Low expression (554):
TRIP12, M6PR, IDE, KIN, BMS1, ABRAXAS2, TMC7, INTS13, RGS18, ECD, PEX3, GOLT1B, PIP5K1A, ARL5B, CCDC66, NOP2, GLUD2, EIF3A, TCTN3, LTV1, ERGIC2, R3HCC1L, SCO1, RLF, FBXO30,
SOD2, NEAT1, SNAP23, ARMH3, AGFG1, BTRC, FERRY3, PRKCG, EFCAB14, TAOK3, ZNF267, GOLGA4, NRBP1, RAB40A, CYP11B2, SEPTIN2, OTX2, SFT2D1, DDX47, UTS2B, RAB18, HADHB, NGLY1, ZCCHC9, SLC60A2,
HEATR5A, SLC10A3, OLAH, ELAC2, RNFT1, CTSA, LDB1, CTNS, ZC2HC1B, BCCIP, PCDHGB7, QRSL1, XRCC4, NOC3L, MAPKAPK3, DAP3, VSTM2L, SLK, PSMD6, ZDHHC16, COPS7A, SUMF1, ZFC3H1, SPRED1, HIF3A,
TRMT1L, DECR1, TRIP11, TMEM43, PLIN3, ERMARD, ZNF384, NPHP3, MINK1, ETV6, RPUSD3, XPNPEP1, PCYT1A, TMEM120A, SWAP70, WAPL, COPA, MICALL1, VPS26A, PWWP2B, MIR1915HG, NECTIN3-AS1, SMURF1, CDK7, SEC23IP,
IFFO2, ATG16L1, HIF1AN, NT5C2, TPCN2, STK17A, TRADD, DDX52, SLC61A1, ARL8B, OTUD1, TMF1, ERCC2, RPF2, FBXO4, WASHC5, PSAP, FBH1, SPSB2, ZNF217, IPO13, CAB39, TLR1, VTI1A, LTO1,
SLC25A31, TSPAN14, CYMP, QARS, USO1, PSME4, NCOA4, LINC00324, FMOD, SLC35A2, GLRX3, FLII, ZMYM6, LY6G5B, RNF146, C6orf120, AP2B1, NME6, DUOXA2, SEC24C, GOLGA1, PPWD1, GHITM, CSNK1D, CRTC2,
EXOC1, DPH3, LRRFIP2, MTRR, SLF2, MRPS35, CD164, ENDOV, USP32, HEATR1, G6PD, STK38, NSUN4, MAN2A1, GLIPR1L1, GPR108, PYROXD1, HERC4, CLK4, RBBP6, TMEM267, USP34, DERL2, CCDC91, PSMD1,
ATP6V1C1, AKAP7, CHSY3, C2, LDAF1, MIR22HG, RNF13, AP3B1, ARHGEF3, NOL8, ADAM11, TM9SF3, TAS1R2, PHF23, DDX21, ADH1B, RARS1, ATG5, MYL7, CRK, WASHC4, PNO1, DNAJC2, SP140L, AIFM1,
MNMIP1, GCC1, BET1, HACD1, GRM7, MED23, IGF2BP2-AS1, AKAP10, RAD54L2, NAT9, NR1H2, DBNL, ERF, GORAB, LRRC2, DRG2, OXA1L, SERINC5, NEMF, NAGPA, GORASP1, MKNK1, WWP1, CMTM6, MAPK15,
SSC4D, DRAM1, SMIM43, TEDDM1, GGTLC1, TMEM138, GRIN2A, ZDHHC6, ANKRD52, SERPINB3, ART3, PDCD6IP, MCL1, NKTR, DPP8, TNFRSF10B, PBX2, RPP14, SND1, TSR1, KLHL20, SLC35F6, RRBP1, NQO2, DSCR4,
BCAP29, DMAP1, SAR1A, PLK3, CIB1, UMOD, CLN3, MSANTD2, TKT, GMPR2, ACTN4, LRP10, BROX, RNASET2, CHUK, PRDX6, MAP2K4, MTMR14, L3HYPDH, PDZD8, RBM5, CD46, MMP8, ZNF33B, PITPNA,
TMEM115, TSC22D4, PVRIG, ZZEF1, C2orf42, ADD3, IARS2, SLC1A5, THADA, HM13, SPINK13, HYAL2, GTF3C3, RBM41, EXOSC1, DHRS7B, HACL1, EREG, TTC27, PHF11, C11orf24, UGT2B15, EXOC8, TRIM5, TRDMT1,
SLAIN2, GABARAPL1, WBP1L, EMC3, WDR88, CAPRIN2, CAT, RESF1, HDAC7, LINC02909, EDEM1, CWC25, MRPS10, DAZL, MIGA2, PSG4, ZNF75D, FOLH1, TEAD3, SLC30A1, PRAG1, NCSTN, CAMTA2, MITD1, PIGL,
ALDH18A1, LLPH, CHPF2, SUCLG2, LARP4, LY6G6E, RIPK2, CTSC, APCDD1L, CDC123, ARFGEF2, CTBS, C8orf44, UTP14A, GLB1, HDLBP, NUP88, BCL2L12, DPP9, LOC100506922, LRRC41, NLRP2, NSUN2, GTF2H1, ARSA,
HPS6, ACOT9, TWF2, IBTK, CLK3, BCLAF3, EOGT, LPP, SIRT7, NUBP1, ACADVL, GAPDH, LOC100507462, XPC, EIF5B, UPF2, ZNF469, ATP11C, MRPL32, DNTTIP2, TSLIG2, HSP90B1, CCDC6, FBXL19, RNF167,
ETFRF1, LIMK1, VXN, FOXR1, ETFB, MYO1C, NBN, SLC12A9, EEF1D, TRAM2, PRPS1L1, GALNT2, MTFR1, CALR, TFIP11, MRGPRF, AP5B1, CT83, GP6, CCDC51, YTHDC2, IPO8, GUCY1A2, CLDN14, HECTD3,
PRKCD, CARM1, EBLN2, POLDIP2, CERS2, ELL, ACAA1, MCCC2, UNC50, PARN, HSPA6, KRT86, ARPC2, FMO5, PKD2L2, IK, DCAF8, EXOSC7, ERGIC1, CHD1L, SFT2D2, HEXA-AS1, BAG3, FRK, ZNF622,
PFDN1, TRMT13, NPM3, ZDHHC3, SCAMP2, ROCK2, YME1L1, CTNNBL1, RIN1, MMS19, FAM120B, FXN, TRPM7, AMMECR1, PRDX1, RAB5C, CUL2, DBF4B, PKHD1, CACUL1, MFSD8, COL20A1, SRXN1, SLC39A1, WDR11,
TRBV25-1, MTFR2, OST4, LRRC23, ATXN7, VAMP7, YIPF1, TUSC2, POLM, LMOD1, MTM1, MANBA, GLUD1, COPB1, DIP2C-AS1, CCDC186, LIPT1, RTCA, ARPC4, FOXO4, MTG2, ATG14, PAGE5, THUMPD3, HSPA4,
SIAE, GDAP2, HDAC11, BTAF1, TPP1, NFKB1, FHIP2A, BCAS3, PRPF3, FAH, ASCC1, ORAI1, MLLT10, FASTKD2, ZGPAT, SLC38A4, SH3BGRL, LHB, SLC25A16, GLA, RPL14, TUT7, ALG8, TEFM, OGA,
CD1A, ACADSB, ZNF526, KTN1, ACP6, PXK, LINC00475, NFS1, PCDH15, TSLIG3A, ARFGAP1, DIS3, RNF31, SLC12A3, ERLIN1, IKBKB, ZNF876P, STYXL1, E2F4, HGS, FANK1, EIF5A, COL16A1, EDEM2, LITAF,
RNH1, SYF2, ARFRP1, AQP4-AS1, SIX5, STAT4, ARRDC1, ADPRM, ZFP36L1, NUP98, DNAJB1, WRN, ARHGAP27P1, OSTM1, NCOA3, FKSG29, S100A12, ZW10, ARPC1B, COG7, ELOVL1, ABCC12, FASTK, ADRM1, SNX3,
SETX, MLC1, CPT1A, LSMEM1
